Organism: Rattus norvegicus
Source: Gene Ontology annotations
Aspect: biological process
Evidence codes: IMP mutant phenotype

Genes annotated directly (4):
- Cdc25a (cell division cycle 25A): involved in, IMP PMID:22155366
- Mtor (mechanistic target of rapamycin kinase): involved in, IMP PMID:24498161
- Hdac6 (histone deacetylase 6): involved in, IMP PMID:24434010
- Gpbar1 (G protein-coupled bile acid receptor 1): involved in, IMP PMID:28543567

GO term: positive regulation of cholangiocyte proliferation
Any process that activates or increases the frequency, rate or extent of cholangiocyte proliferation.
Identifier: GO:1904056
Synonyms: positive regulation of hepatoblast proliferation; up regulation of cholangiocyte proliferation; up regulation of hepatoblast proliferation; up-regulation of cholangiocyte proliferation; up-regulation of hepatoblast proliferation; upregulation of cholangiocyte proliferation
Parent terms: is a positive regulation of epithelial cell proliferation; is a regulation of cholangiocyte proliferation
Regulates: positively regulates cholangiocyte proliferation
